Organism: Homo sapiens
Source: Gene Ontology annotations
Aspect: biological process
Evidence codes: IEA electronic annotation; IMP mutant phenotype; ISS sequence or structural similarity

Genes annotated directly (7):
- TCF21 (transcription factor 21): involved in, ISS; IEA
- ASS1 (argininosuccinate synthase 1): involved in, IEA
- MSC (musculin): involved in, IEA
- WT1 (WT1 transcription factor): involved in, ISS
- DISP1 (dispatched RND transporter family member 1): involved in, IMP PMID:20799323
- BASP1 (brain abundant membrane attached signal protein 1): involved in, ISS
- STRA6 (signaling receptor and transporter of retinol STRA6): involved in, IMP PMID:17273977

GO term: diaphragm development
The progression of the diaphragm over time from its initial formation to the mature structure. The diaphragm is a skeletal muscle that is responsible for contraction and expansion of the lungs.
Identifier: GO:0060539
Parent terms: is a skeletal muscle organ development; part of respiratory system development
